Organism: Danio rerio
Source: Gene Ontology annotations
Aspect: biological process
Evidence codes: IBA biological aspect of ancestor; IDA direct assay; IEA electronic annotation; IGI genetic interaction; IMP mutant phenotype; ISS sequence or structural similarity; TAS traceable author statement

Genes annotated directly (23):
- wnt16 (wingless-type MMTV integration site family, member 16): acts upstream of or within, IGI with ZFIN:ZDB-GENO-070214-1, ZFIN:ZDB-MRPHLNO-120329-1, ZFIN:ZDB-MRPHLNO-120329-2 PMID:21654806
- psen1 (presenilin 1): acts upstream of or within, IMP PMID:23345232; IDA PMID:25814654 | involved in, IBA; IEA
- nup214 (nucleoporin 214): acts upstream of or within negative effect, IMP PMID:31186352
- bap1 (BRCA1 associated deubiquitinase 1): acts upstream of or within, IMP PMID:20040115
- dab2 (DAB adaptor protein 2): acts upstream of or within, IGI with ZFIN:ZDB-GENO-980202-1107 PMID:16999953
- notch2 (notch receptor 2): involved in, IEA; IBA
- tet2 (tet methylcytosine dioxygenase 2): acts upstream of or within, IGI with tet3 PMID:28926578; IMP PMID:28926578
- notch1b (notch receptor 1b): involved in, IMP (part of hematopoietic stem cell differentiation) PMID:29339404; TAS (part of hematopoietic stem cell differentiation) PMID:29339404; IEA
- hey1 (hes related family bHLH transcription factor with YRPW motif 1): involved in, ISS; IBA
- notch1a (notch receptor 1a): acts upstream of or within, IGI with ZFIN:ZDB-MRPHLNO-041207-4, ZFIN:ZDB-MRPHLNO-041207-7 PMID:19056830; IGI with ZFIN:ZDB-GENO-070214-1, ZFIN:ZDB-MRPHLNO-120329-1, ZFIN:ZDB-MRPHLNO-120329-2 PMID:21654806 | involved in, IMP PMID:25416946; IMP (part of hematopoietic stem cell differentiation) PMID:29339404; TAS (part of hematopoietic stem cell differentiation) PMID:29339404; IEA; 1 more
- gmds (GDP-mannose 4,6-dehydratase): acts upstream of or within, IMP PMID:21060795
- mettl3 (methyltransferase like 3): acts upstream of or within, IMP (part of arterial endothelial cell fate commitment) PMID:28869969
- hey2 (hes related family bHLH transcription factor with YRPW motif 2): acts upstream of or within, IMP (part of arterial endothelial cell fate commitment) PMID:11700560 | involved in, IBA
- dld (deltaD): acts upstream of or within, IMP PMID:21654806 | involved in, TAS (occurs in somite) PMID:25428693; IEA; IBA
- dla (deltaA): involved in, IEA; IBA
- plvapb (plasmalemma vesicle associated protein b): acts upstream of or within, IGI with ZFIN:ZDB-GENO-980202-1107 PMID:16999953
- psen2 (presenilin 2): acts upstream of or within, IMP PMID:19563801 | involved in, IBA; IEA
- dlc (deltaC): acts upstream of or within, IMP PMID:21654806 | involved in, TAS (occurs in somite) PMID:25428693; IEA; IBA
- epas1a (endothelial PAS domain protein 1a): acts upstream of or within, IGI with epas1b (part of hematopoietic stem cell differentiation) PMID:29339404; IMP (part of hematopoietic stem cell differentiation) PMID:29339404
- tet3 (tet methylcytosine dioxygenase 3): acts upstream of or within, IGI with tet2 PMID:28926578; IMP PMID:28926578
- otud7b (OTU deubiquitinase 7B): acts upstream of or within, IMP PMID:20040115
- dlb (deltaB): involved in, IEA; IBA
- mib1 (MIB E3 ubiquitin protein ligase 1): acts upstream of or within, IMP PMID:15680358; IMP PMID:17287248; IMP PMID:23840804; IMP PMID:9806913 | involved in, IBA

Genes annotated directly: involved in, IEA (15):
dtx2, dtx3, dtx3la, dtx3lb.2, dtx4b, jag1a, jag1b, jag2a, maml1, maml2, maml3, notchl, pofut1, si:busm1-163l24.3, si:dkey-3h3.3

Genes annotated directly: involved in, IBA (9):
- helt (helt bHLH transcription factor)
- si:ch1073-396h14.1 (si:ch1073-396h14.1)
- susd5 (sushi domain containing 5)
- adam10a (ADAM metallopeptidase domain 10a)
- heyl (hes related family bHLH transcription factor with YRPW motif like)
- adam17a (ADAM metallopeptidase domain 17a)
- aph1b (aph-1B gamma-secretase subunit)
- her4.3 (hairy-related 4, tandem duplicate 3)
- her4.4 (hairy-related 4, tandem duplicate 4)

Further genes annotated to more specific terms (1):
- asb11 (ankyrin repeat and SOCS box containing 11)

GO term: Notch signaling pathway
The series of molecular signals initiated by an extracellular ligand binding to the receptor Notch on the surface of a target cell, and ending with the regulation of a downstream cellular process, e.g. transcription.
Identifier: GO:0007219
Synonyms: N signaling pathway; N signalling pathway; Notch receptor signaling pathway; Notch receptor signalling pathway; Notch signalling pathway; Notch-receptor signaling pathway
Parent terms: is a cell surface receptor signaling pathway
Child terms with annotated genes: positive regulation of transcription of Notch receptor target (4); Notch receptor processing, ligand-dependent (1); Notch signaling involved in heart development (1)
